GOBP_ANTIGEN_PROCESSING_AND_PRESENTATION_OF_EXOGENOUS_PEPTIDE_ANTIGEN_VIA_MHC_CLASS_I
Homo sapiens, MSigDB 2026.2.Hs, GO biological process

antigen processing and presentation of exogenous peptide antigen via MHC class I

Exact source: GO:0042590

Members (8):
MFSD6, IFI30, CLEC4A, PSMB10, LNPEP, IKBKB, HLA-A, MPEG1
